Organism: Homo sapiens
Source: DisGeNET, all sources
Class: Disease or Syndrome

Score 0.3 or more (4):
FCGR3B, MMP2, MMP9, SERPING1

Score 0.1 to 0.3 (14):
- SNRPE (small nuclear ribonucleoprotein polypeptide E)
- SCARB1 (scavenger receptor class B member 1)
- ACE (angiotensin I converting enzyme)
- IL6 (interleukin 6)
- IL17A (interleukin 17A)
- CCL2 (C-C motif chemokine ligand 2)
- TNF (tumor necrosis factor)
- BARX2 (BARX homeobox 2)
- TNFSF13B (TNF superfamily member 13b)
- NIN (ninein)
- CAMK1D (calcium/calmodulin dependent protein kinase ID)
- IGAN1 (IgA nephropathy)
- NLRP3 (NLR family pyrin domain containing 3)
- SLC5A11 (solute carrier family 5 member 11)

Score below 0.1, mostly text-mined (485):
FCGR3A, IFNG, IL10, TGFB1, HLA-DRB1, IL18, CXCL10, CCR5, CP, HMGB1, LCN2, SERPINE1, STAT3, FOXP3, TLR9, MIR146A, C3, CRP, IFNA1, IFNA13, IL1B, ITGAM, VDR, VEGFA, APOL1,
TNFRSF12A, CD40, CD40LG, FCGR2A, FCGR2B, CFH, NFE2L2, TNFSF4, VCAM1, CXCL13, TLR7, BTK, CAMK4, DNASE1, MTOR, GABPA, ICAM1, IL2, IL4, IRF5, NOS3, PDCD1, PTX3, CCL5, SPP1,
TLR4, TRAF6, UCHL1, TNFSF12, ADIPOQ, IL37, IL22, IL23A, IL34, MIR150, TNFSF12-TNFSF13, ACTB, AGT, ALB, ANXA2, BCL2, CXCR5, CALR, MS4A1, CD80, ESR1, FCN2, FOXO1, FN1, CXCR3,
IRAK1, ITGB2, MPO, MX1, MAPK1, PTGS2, PLAAT4, REN, STAT1, TLR3, TNFAIP3, TNFSF13, ATG5, KLK4, CABIN1, HAVCR1, KRT20, RHBDF2, MIR21, MIR423, MIR663A, SERPINA3, AKT1, ABCD1, BGN,
DDR1, CASP3, CLU, COL1A1, CRK, MAPK14, CST3, CTNNB1, CYP2B6, DECR1, DNASE1L3, ENO1, GAS6, GATA3, GC, HLA-DQA1, IL2RA, IL13, ISG20, ITGAE, KLK1, LGALS3, MEFV, MT1B, MT-CO2,
MYH9, PHYH, PODXL, PRTN3, PSMB8, PTGDS, CCL17, CXCL12, TRIM21, STAT4, AURKA, TLR2, TLR5, TNFRSF4, AIMP2, TAM, FCN3, SOCS1, MTMR3, GRAP2, AIM2, RAPGEF5, HDAC6, IL18BP, TNIP1,
ANP32B, AHSA1, FSTL1, PLA2R1, DKK1, TNFRSF13B, RIGI, RNF19A, POLDIP2, CD274, IL21, BAGE3, IL33, IL17F, TNFRSF13C, RBM45, EMB, MIR130B, MIR145, MIR155, MIR198, MIR29C, MIR371A, MIR485, CCR2,
MTCO2P12, ACR, ACTN4, ADD2, ADM, AGA, AGER, AGTR1, AHCY, ANGPT2, AIRE, KLK3, FASLG, ATF4, AXL, B2M, BACH1, BAG1, BAX, BDNF, CFB, BLK, C1S, C3AR1, C5,
C5AR1, VPS51, FLVCR2, CD19, CD28, CD86, CD34, CD38, ENTPD1, CD44, CD68, CD74, CDKN1A, CCR1, CMKLR1, COL4A1, CSF1, CSF1R, CCN2, CTLA4, CTSS, CX3CR1, CYP2C19, CYP3A5, ATN1,
DUSP1, E2F2, EDN1, ELANE, ELAVL2, EPHB2, EPHX1, EPHX2, EPO, ERBB2, EXT1, EXT2, F3, PTK2B, FBN1, FCAR, FCGRT, FCN1, FEN1, FGB, FLI1, FLII, FLT3LG, FOSL2, FTH1,
NR3C1, CXCL1, GSTA1, GSTP1, GTF2I, HGF, HIF1A, HLA-C, HLA-G, HNF4A, HP, HPX, HES1, HSPE1, HSPG2, HTR1A, IFI35, IFN1@, IFNA2, IFNA17, IFNAR1, IGBP1, IGHA1, IGHG3, IL7,
CXCL8, IL10RA, IRF3, JUN, KNG1, LEP, LGALS9, LTA, LY6E, SMAD7, MBL2, MCL1, CD46, MDK, MDM2, MECP2, CXCL9, MMP3, MT1A, MT1E, MT1F, MT1G, MT1H, MT1JP, MT1M,
MT1L, MT1X, MT2A, MTNR1A, MTTP, NELL1, NFATC1, NFKB1, NOS1, NOTCH3, OGG1, OSM, PCNA, PDGFB, PDGFRA, PECAM1, PGM1, PIK3CA, PIK3CB, PIM1, PIK3CD, PIK3CG, PLG, PMS2, PON1,
PON2, PON3, PRKAA1, PRKAA2, PRKAB1, PRKCB, PRL, PSMB9, PTEN, PTGS1, PTPRZ1, PTPRZ2, RAC1, RARB, RARRES2, RBP4, TRIM27, S100A1, S100A4, S100A8, S100B, SAFB, CCL3L1, CCL11, CX3CL1,
SDC2, SELE, SRSF1, SGK1, SH3BP2, SLC8A1, SPG7, SPINK1, ABCC8, SYK, ADAM17, TAT, TRBV20OR9-2, TFPI, TIMP1, TNFRSF1A, TRAF1, TRAF2, TTR, TYROBP, VIP, LAPTM5, LAP, ARHGEF5, FGF23,
AXIN2, ULK1, API5, NRP1, TIMELESS, MBD2, USP2, IL32, AIMP1, CD163, PPIG, LONP1, KL, TRAP1, PSME3, RTN3, IKZF1, SEMA3A, TUBA1B, MERTK, PROCR, IFI44, POSTN, HPSE, CFHR3,
RIPK3, ADAMTS13, NLRP1, MPRIP, ICOSLG, SIRT1, PADI4, DIANPH, CLEC4E, ANKRD1, IL17B, IL20, IBD5, GPRC5B, RIPK4, CYCS, TET2, OTUB1, WDR11, ATF7IP, MYDGF, ALG1, RETN, PAK5, ANKRD50,
AICDA, HAMP, CXCL16, GAS5, IFIH1, CARD9, CLEC7A, IL25, TNIP2, VTCN1, CMIP, CFHR5, MAP1LC3B, FAM167A, NT5C1A, FCRLA, HAVCR2, ABCC11, ITPRIP, TRIM15, DBA2, IL22RA2, LRRK2, BTLA, MUC20,
PCSK9, IFNL3, XKR6, ZNF546, IRGM, MIR10A, MIR125A, MIR141, MIR148A, MIR152, MIR15B, MIR182, MIR183, MIR200C, MIR221, WG, MIR422A, MIR323B, MIR146B, MT1IP, MIR584, MIR589, MIR638, MIR654, POTEF,
MIR543, MIR1224, TTC34, MIR3074, MIR1260B, MIR3942, MIR4511, MIR4732, MIR7977, MIR6741

Disease: Lupus Nephritis
UMLS: C0024143
